Organism: Homo sapiens
Source: Alliance of Genome Resources disease annotations
Evidence codes: IEA electronic annotation

Associated genes (2):
- MX2 (MX dynamin like GTPase 2): implicated via orthology, IEA based on VPS1 (Sce)
- MX1 (MX dynamin like GTPase 1): implicated via orthology, IEA based on VPS1 (Sce)

Further genes annotated to more specific terms (12):
- PIP5K1C (phosphatidylinositol-4-phosphate 5-kinase type 1 gamma)
- ERBB3 (erb-b2 receptor tyrosine kinase 3)
- NEK9 (NIMA related kinase 9)
- GLDN (gliomedin)
- ADGRG6 (adhesion G protein-coupled receptor G6)
- ADCY6 (adenylate cyclase 6)
- DST (dystonin)
- GLE1 (GLE1 RNA export mediator)
- DNM2 (dynamin 2)
- CNTNAP1 (contactin associated protein 1)
- MYBPC1 (myosin binding protein C1)
- ZBTB42 (zinc finger and BTB domain containing 42)

Disease: lethal congenital contracture syndrome
A syndrome characterized by congenital nonprogressive joint contractures. The contractures can involve the upper or lower limbs and/or the vertebral column, leading to various degrees of flexion or extension limitations evident at birth.
Identifier: DOID:0060558
Parent terms: is a autosomal recessive disease; is a spinal disease; is a physical disorder; is a arthrogryposis multiplex congenita; is a syndrome
Child terms with annotated genes: lethal congenital contracture syndrome 1 (1); lethal congenital contracture syndrome 2 (1); lethal congenital contracture syndrome 3 (1); lethal congenital contracture syndrome 4 (1); lethal congenital contracture syndrome 5 (1); lethal congenital contracture syndrome 6 (1); lethal congenital contracture syndrome 7 (1); lethal congenital contracture syndrome 8 (1); lethal congenital contracture syndrome 9 (1); lethal congenital contracture syndrome 10 (1); lethal congenital contracture syndrome 11 (1); lethal congenital contracture syndrome 12 (1)
